# ICD10:I45

Organism: Homo sapiens
Source: DISEASES (Jensen lab), knowledge channel; confidence from 1 to 5

Genes annotated directly (4):
- ANK2 (ankyrin 2): confidence 4, UniProtKB-KW
- TBX5 (T-box transcription factor 5): confidence 4, UniProtKB-KW
- ZFHX3 (zinc finger homeobox 3): confidence 4, UniProtKB-KW
- NPPA (natriuretic peptide A): confidence 4, AmyCo; UniProtKB-KW | confidence 5, MedlinePlus

Genes annotated directly: confidence 5, MedlinePlus | confidence 4, UniProtKB-KW (28):
- KCNE1 (potassium voltage-gated channel subfamily E regulatory subunit 1)
- HCN4 (hyperpolarization activated cyclic nucleotide gated potassium channel 4)
- SCN2B (sodium voltage-gated channel beta subunit 2)
- SCN4B (sodium voltage-gated channel beta subunit 4)
- KCNJ5 (potassium inwardly rectifying channel subfamily J member 5)
- ABCC9 (ATP binding cassette subfamily C member 9)
- KCNQ1 (potassium voltage-gated channel subfamily Q member 1)
- CALM3 (calmodulin 3)
- MYL4 (myosin light chain 4)
- NUP155 (nucleoporin 155)
- KCNE2 (potassium voltage-gated channel subfamily E regulatory subunit 2)
- SCN1B (sodium voltage-gated channel beta subunit 1)
- KCNJ2 (potassium inwardly rectifying channel subfamily J member 2)
- SCN3B (sodium voltage-gated channel beta subunit 3)
- GJA5 (gap junction protein alpha 5)
- AKAP9 (A-kinase anchoring protein 9)
- SCN5A (sodium voltage-gated channel alpha subunit 5)
- KCND3 (potassium voltage-gated channel subfamily D member 3)
- CALM2 (calmodulin 2)
- SNTA1 (syntrophin alpha 1)
- KCNE3 (potassium voltage-gated channel subfamily E regulatory subunit 3)
- CAV3 (caveolin 3)
- KCNH2 (potassium voltage-gated channel subfamily H member 2)
- KCNA5 (potassium voltage-gated channel subfamily A member 5)
- GPD1L (glycerol-3-phosphate dehydrogenase 1 like)
- CACNB2 (calcium voltage-gated channel auxiliary subunit beta 2)
- CALM1 (calmodulin 1)
- CACNA1C (calcium voltage-gated channel subunit alpha1 C)

Genes annotated directly: confidence 5, MedlinePlus (13):
CACNA2D1 CASQ2 KCNE5 KCNJ8 LMNA MYH6 NKX2-5 PRKAG2 RANGRF RYR2 SLMAP TECRL TRPM4
